Organism: Drosophila melanogaster
Source: FlyBase phenotype annotations (phenotypic class, or the anatomical structure affected)

Genes whose perturbation gives this phenotype (1):
- svp (seven up): svp<1> PMID:16396905

Phenotype: larval NB6-4 ipsilateral primary interneuron
Larval primary interneuron that develops from NB6-4 and projects ipsilaterally (Bossing et al., 1996).
Identifier: FBbt:00001519
Synonyms: 6-4Ii
Parent terms: is a lineage NB6-4 primary interneuron; is a larval interneuron; part of nervous system of embryonic/larval thorax
